cellular manganese ion homeostasis (GO:0030026)
Saccharomyces cerevisiae, YeastEnrichr library GO Biological Process 2018

Set type: genes annotated to a Gene Ontology biological process

Genes (9):
ATX2 CCC1 GDT1 MAM3 PER1 PMR1 SMF1 SMF2 SPF1
